Organism: Candida tropicalis MYA-3404
Source: Gene Ontology annotations
Aspect: cellular component
Evidence codes: IEA electronic annotation

Genes annotated directly: located in, IEA (47):
- CRH11 (transglycosylase)
- RBE1 (sterol-binding protein)
- CHT2 (GPI-linked chitinase CHT2)
- TDH3 (glyceraldehyde-3-phosphate dehydrogenase (phosphorylating))
- RPL38 (60S ribosomal protein eL38)
- PHR1 (Phr1p)
- UTR2 (Utr2p)
- PHR2 (1,3-beta-glucanosyltransferase)
- WH11 (Wh11p)
- RPS6A (40S ribosomal protein eS6)
- SSC1 (Hsp70 family ATPase)
- MP65 (putative family 17 glucosidase)
- CDC19 (pyruvate kinase)
- CTRG_02543 (protein SNO4)
- TEF2 (translation elongation factor EF-1 alpha)
- PDC11 (indolepyruvate decarboxylase 1)
- RPS20 (40S ribosomal protein uS10)
- HEM13 (coproporphyrinogen oxidase)
- EFT2 (elongation factor 2)
- CTRG_00142 (peroxiredoxin family protein)
- RBT5 (Rbt5p)
- RHD3 (Rhd3p)
- PGK1 (phosphoglycerate kinase)
- BMH1 (14-3-3 family protein)
- ENO1 (phosphopyruvate hydratase)
- HSP70 (Hsp70 family chaperone)
- CTRG_01856 (uncharacterized protein)
- CTRG_01132 (uncharacterized protein)
- SDH2 (succinate dehydrogenase iron-sulfur protein subunit)
- UGP1 (UTP glucose-1-phosphate uridylyltransferase)
- CEF3 (translation elongation factor EF-3)
- CTRG_00352 (uncharacterized protein)
- CYP1 (peptidylprolyl isomerase)
- SSB1 (Hsp70 family ATPase)
- CTRG_00350 (uncharacterized protein)
- PGA45 (Pga45p)
- RPS14B (40S ribosomal protein uS11)
- NOT5 (CCR4-NOT core subunit)
- ADH1 (Adh1p)
- BGL2 (glucan 1,3-beta-glucosidase)
- TAL1 (sedoheptulose-7-phosphate:D-glyceraldehyde-3-phosphate transaldolase)
- PGA4 (1,3-beta-glucanosyltransferase)
- TEF1 (translation elongation factor EF-1 alpha)
- CTRG_03083 (40S ribosomal protein uS14)
- SSR1 (Ssr1p)
- PIR1 (beta-1,3-glucan linked protein)
- TKL1 (transketolase)

GO term: yeast-form cell wall
The wall surrounding a cell of a dimorphic fungus growing in the single-cell budding yeast form, in contrast to the filamentous or hyphal form.
Identifier: GO:0030445
Parent terms: is a fungal-type cell wall
